Organism: Mus musculus
Source: Gene Ontology annotations
Aspect: molecular function
Evidence codes: IBA biological aspect of ancestor; IDA direct assay; IEA electronic annotation; ISO sequence orthology; ISS sequence or structural similarity; TAS traceable author statement

Genes annotated directly (20):
- Setd7: enables, ISS; IEA; ISO
- Suz12 (SUZ12 polycomb repressive complex 2 subunit): enables, ISO
- Prmt6 (protein arginine N-methyltransferase 6): enables, ISS; IBA; IEA; ISO
- Carm1: enables, IDA PMID:10381882; ISO
- Kmt5a: enables, ISS; ISO
- Prmt2 (protein arginine N-methyltransferase 2): enables, ISS; IBA; IEA; ISO
- Prmt1 (protein arginine N-methyltransferase 1): enables, IDA PMID:16682010; ISO; IBA
- Suv39h1 (suppressor of variegation 3-9 1): enables, IEA; ISO
- Prdm13 (PR domain containing 13): enables, IDA PMID:24370451
- Kmt5b: enables, ISO
- Dot1l: enables, IDA PMID:14572310; IEA; ISO; ISO PMID:15851025
- Hemk2: enables, ISS; IEA; ISO
- Mettl23: enables, TAS
- Ntmt1 (N-terminal Xaa-Pro-Lys N-methyltransferase 1): enables, ISS; IEA; ISO
- Kmt2c: enables, ISS; ISO
- Prdm8 (PR domain containing 8): enables, IDA PMID:19646955
- Setmar (SET domain without mariner transposase fusion): enables, IEA; IBA
- Nsd1 (nuclear receptor-binding SET-domain protein 1): enables, IDA PMID:12805229; IEA
- Ezh2 (enhancer of zeste 2 polycomb repressive complex 2 subunit): enables, IDA PMID:12900441; IEA; ISO
- Nsd2 (nuclear receptor binding SET domain protein 2): enables, IDA PMID:19483677; IDA PMID:23241889; IEA

Genes annotated directly: enables, IEA (16):
Prdm9, Setd2, Smyd3, Ehmt2, Setd6, Prdm2, Suv39h2, Ash1l, Setd4, Prdm6, Ezh1, Setdb2, Setdb1, Smyd2, Ehmt1, Nsd3

Genes annotated directly: enables, IBA (4):
Prmt3, Prmt7, Prmt8, Prmt9

Further genes annotated to more specific terms (22):
- Ash2l
- Fbl (fibrillarin)
- Fbll1 (fibrillarin-like 1)
- Jarid2 (jumonji and AT-rich interaction domain containing 2)
- Kdm6b (KDM1 lysine (K)-specific demethylase 6B)
- Kmt2a
- Kmt2b
- Kmt2d
- Kmt2e
- Kmt5c
- Mecom (MDS1 and EVI1 complex locus)
- Prdm16 (PR domain containing 16)
- Prmt5 (protein arginine N-methyltransferase 5)
- Setbp1 (SET binding protein 1)
- Setd1a (SET domain containing 1A)
- Setd1b (SET domain containing 1B)
- Setd3 (SET domain containing 3)
- Setd5 (SET domain containing 5)
- Smyd1 (SET and MYND domain containing 1)
- Smyd5 (SET and MYND domain containing 5)
- Trp53bp1 (transformation related protein 53 binding protein 1)
- Wdr5 (WD repeat domain 5)

GO term: histone methyltransferase activity
Catalysis of the reaction: S-adenosyl-L-methionine + histone = S-adenosyl-L-homocysteine + methyl-histone. Histone methylation generally occurs on either an arginine or a lysine residue.
Identifier: GO:0042054
Synonyms: histone methylase activity; histone N-methyltransferase activity
Parent terms: is a protein methyltransferase activity; is a histone modifying activity
Child terms with annotated genes: histone H1 methyltransferase activity (1); histone H3 methyltransferase activity (44); histone H4 methyltransferase activity (17); histone H2A methyltransferase activity (4)
